Organism: Drosophila melanogaster
Source: Gene Ontology annotations
Aspect: cellular component
Further genes annotated only to more specific terms: 510
Evidence codes: EXP inferred from experiment; IBA biological aspect of ancestor; IDA direct assay; IEA electronic annotation; ISS sequence or structural similarity

Genes annotated directly (31):
- TSG101 (Tumor susceptibility gene 101): located in, IEA
- Syt4 (Synaptotagmin 4): located in, IDA PMID:15263020
- Rab32 (Rab32): located in, IEA; ISS
- Tg (Transglutaminase): located in, IDA PMID:30974174
- Syt7 (Synaptotagmin 7): located in, IDA PMID:15263020
- crok (crooked): located in, EXP PMID:20570942; IEA
- amx (almondex): located in, EXP PMID:34905536; IEA
- Ser (Serrate): located in, EXP PMID:15829515; EXP PMID:1840519; IEA
- CG13427 (uncharacterized protein): located in, IDA PMID:19772636
- CG7985 (uncharacterized protein): located in, IEA
- Ykt6 (YKT6 v-SNARE): is active in, IBA
- Rab8 (Rab8): located in, IDA PMID:26839362; ISS
- kermit (kermit): colocalizes with, IDA PMID:20574526
- robo1 (roundabout 1): located in, IDA PMID:12165468
- CG2915 (uncharacterized protein): located in, IDA PMID:19772636
- link (link): located in, IDA PMID:19772636
- Delta (delta): located in, EXP PMID:15829515; IEA
- Tret1-1 (Trehalose transporter 1-1): located in, EXP PMID:34032568; IEA
- Rab11 (Rab11): located in, IDA PMID:17919535; IDA PMID:22778279; IDA PMID:26839362
- spin (spinster): located in, IDA PMID:21562262
- Rab2 (Rab2): located in, EXP PMID:33822845; ISS; IEA
- Evi5 (Ecotropic viral integration site 5): located in, IDA PMID:22778279
- comm (commissureless): located in, IDA PMID:12165468
- mv (mauve): located in, IDA PMID:33725482; IEA
- Dtg (Dpp target gene): located in, IDA PMID:19772636
- ATP6AP2 (ATPase H+ transporting accessory protein 2): located in, EXP PMID:23292348; IEA
- CG13699 (uncharacterized protein): is active in, IBA
- mop (myopic): located in, IDA PMID:18434417
- Cln3 (Cln3): located in, IDA PMID:19028667
- VGlut (Vesicular glutamate transporter): located in, IDA PMID:21728998
- Yp1 (Yolk protein 1): located in, EXP PMID:19050045; IEA

Genes annotated directly: located in, ISS (31):
Rab14, Rab18, Rab19, RabX6, Rab9Db, Rab40, Rab9, DCTN2-p50, Rab4, Rab10, RabX4, Rab9D, Rab35, Rab1, Rab5, RabX5, Rab9Fa, Rab26, Rab27, Rab7, Rab3, Als2, RN-tre, Rab21, Rab9Fb,
RabX2, Rab30, Rab9E, Rab39, RabX1, Rab23

GO term: vesicle
Any small, fluid-filled, spherical organelle enclosed by membrane.
Identifier: GO:0031982
Parent terms: is a membrane-bounded organelle
Child terms with annotated genes: vesicle membrane (239); vesicle lumen (2); intracellular vesicle (530); extracellular vesicle (16)
